Organism: Caenorhabditis elegans
Source: WormEnrichr library Phenotypes WormBase 2018
Set type: genes associated with a phenotype

Genes (29):
- apl-1 (Amyloid-beta-like protein)
- nhr-25 (Nuclear hormone receptor family member nhr-25)
- elt-1 (GATA-type domain-containing protein;Transcription factor elt-1)
- let-7 (ncRNA)
- lin-29 (C2H2-type domain-containing protein;Zinc finger transcription factor lin-29)
- mir-48 (ncRNA)
- F59G1.10 (ncRNA)
- alg-1 (Protein argonaute-1)
- lin-28 (Protein lin-28)
- lin-4 (ncRNA)
- F59G1.4 (LisH domain-containing protein;VQ domain-containing protein)
- F59G1.12 (ncRNA)
- rack-1 (Small ribosomal subunit protein RACK1)
- nhr-23 (Nuclear hormone receptor family member nhr-23)
- F59G1.13 (ncRNA)
- hbl-1 (C2H2-type domain-containing protein;Hunchback-like protein)
- mir-241 (ncRNA)
- pry-1 (Axin-like protein pry-1)
- emb-17
- daf-12 (Nuclear hormone receptor HR3;Nuclear hormone receptor family member daf-12)
- rege-1 (Endoribonuclease rege-1)
- din-1 (Daf-12-interacting protein 1)
- dcr-1 (Death-promoting deoxyribonuclease)
- F02E9.1 (Vacuolar ATPase assembly protein VMA22)
- F47F6.11 (ncRNA)
- C05G5.7 (uncharacterized protein)
- F56A12.8 (ncRNA)
- lin-42 (PAS domain-containing protein;Period protein homolog lin-42)
- lin-41 (Protein lin-41)

Set: developmental timing variant WBPhenotype:0000033
